# LPA(18:0/0:0)

Organism: Homo sapiens
Source: Harmonizome dataset HMDB Metabolites of Enzymes
Set type: metabolite
Association: protein-metabolite associations by manual literature curation
Measurement: association by literature curation

Genes (41):
- ACP6 (acid phosphatase 6, lysophosphatidic)
- AGK (acylglycerol kinase)
- AGPAT1 (1-acylglycerol-3-phosphate O-acyltransferase 1)
- AGPAT2 (1-acylglycerol-3-phosphate O-acyltransferase 2)
- AGPAT3 (1-acylglycerol-3-phosphate O-acyltransferase 3)
- AGPAT4 (1-acylglycerol-3-phosphate O-acyltransferase 4)
- AGPAT5 (1-acylglycerol-3-phosphate O-acyltransferase 5)
- CDS1 (CDP-diacylglycerol synthase 1)
- CDS2 (CDP-diacylglycerol synthase 2)
- DGKA (diacylglycerol kinase alpha)
- DGKB (diacylglycerol kinase beta)
- DGKD (diacylglycerol kinase delta)
- DGKE (diacylglycerol kinase epsilon)
- DGKH (diacylglycerol kinase eta)
- DGKI (diacylglycerol kinase iota)
- DGKQ (diacylglycerol kinase theta)
- DGKZ (diacylglycerol kinase zeta)
- ENPP2 (ectonucleotide pyrophosphatase/phosphodiesterase 2)
- GPAT3 (glycerol-3-phosphate acyltransferase 3)
- GPAT4 (glycerol-3-phosphate acyltransferase 4)
- GPLD1 (glycosylphosphatidylinositol specific phospholipase D1)
- LCLAT1 (lysocardiolipin acyltransferase 1)
- LIPH (lipase H)
- LIPI (lipase I)
- LPAR1 (lysophosphatidic acid receptor 1)
- LPAR2 (lysophosphatidic acid receptor 2)
- LPAR3 (lysophosphatidic acid receptor 3)
- LPAR4 (lysophosphatidic acid receptor 4)
- LPAR5 (lysophosphatidic acid receptor 5)
- LPAR6 (lysophosphatidic acid receptor 6)
- LPCAT1 (lysophosphatidylcholine acyltransferase 1)
- LPCAT2 (lysophosphatidylcholine acyltransferase 2)
- LPCAT4 (lysophosphatidylcholine acyltransferase 4)
- LPGAT1 (lysophosphatidylglycerol acyltransferase 1)
- PLD2 (phospholipase D2)
- PLPP1 (phospholipid phosphatase 1)
- PLPP2 (phospholipid phosphatase 2)
- PLPP3 (phospholipid phosphatase 3)
- PLPPR4 (phospholipid phosphatase related 4)
- PTK2 (protein tyrosine kinase 2)
- PTK2B (protein tyrosine kinase 2 beta)

Link: http://www.hmdb.ca/metabolites/HMDB07854
